# increased origin firing efficiency in subtelomeric heterochromatin

Organism: Schizosaccharomyces pombe
Source: PomBase single-locus phenotype annotations

A regulation phenotype observed in the vegetative growth phase of the life cycle in which the probability that a DNA replication will initiate at a particular replication origin located in heterochromatin at subtelomeric regions is higher than in wild type. In cells with increased origin firing efficiency, genomic DNA replication initiates from more origins than wild type, and is completed in more, smaller segments, than wild type.

Genes whose perturbation gives this phenotype (3):
- rad3 (ATR checkpoint kinase Rad3): rad3delta (deletion, Other) PMID:18093330
- cds1 (replication checkpoint kinase cds1): cds1delta (deletion, Other) PMID:18093330; cds1delta (deletion, Other) PMID:17304213
- rif1 (telomere length regulator Rif1): rif1delta (deletion, Chromatin immunoprecipitation experiment) PMID:22279046

Identifier: FYPO:0007068
Synonyms: increased origin firing efficiency at subtelomeric heterochromatin; increased origin firing efficiency in subtelomeric heterochromatin during vegetative growth
Parent terms: is a increased origin firing efficiency
